GO term: killing of cells of another organism
Species: Bos taurus
Database: Gene Ontology annotations
Description: Any process in an organism that results in the killing of cells of another organism, including in some cases the death of the other organism. Killing here refers to the induction of death in one cell by another cell, not cell-autonomous death due to internal or other environmental conditions.
Identifier: GO:0031640
Synonyms: killing of cells of other organism
Parent terms: is a cell killing; is a disruption of cell in another organism
Child terms with annotated genes: neutrophil-mediated killing of symbiont cell (3)
Aspect: biological process
Evidence codes: IBA biological aspect of ancestor; IDA direct assay; IEA electronic annotation

Genes annotated directly (1):
- CATHL4 (cathelicidin 4): involved in, IDA in interaction with taxon 1280 PMID:12074933; IDA in interaction with taxon 5476 PMID:12074933; IDA in interaction with taxon 562 PMID:12074933

Genes annotated directly: involved in, IBA (9):
- STATH (statherin)
- A0A3Q1LMI6
- A0A3Q1LUH5
- DEFB122 (beta-defensin 122)
- DEFB123 (defensin beta 123)
- LOC616323 (uncharacterized LOC616323)
- DEFB121 (defensin beta 121)
- A0A3Q1LVU4
- HSTN (histatherin)

Genes annotated directly: involved in, IEA (10):
- PGLYRP4 (peptidoglycan recognition protein 4)
- PGLYRP1 (peptidoglycan recognition protein 1)
- H2BC11 (H2B clustered histone 11)
- C7 (complement C7)
- C6 (complement C6)
- S100A12 (S100 calcium binding protein A12)
- C8A (complement C8 alpha chain)
- C9 (complement C9)
- LCE3C (late cornified envelope 3C)
- RPL30 (ribosomal protein L30)

Further genes annotated to more specific terms (3):
TREM1, ELANE, PCYOX1L
